Relations of Homo sapiens STON2 in curated interaction databases, through Pathway Commons

STON2 interacts with AAGAB (IntAct) [PMID 28877994]; AAK1 (IntAct/BioGRID) [PMID 28877994, 36736316]; AASDHPPT (IntAct) [PMID 28877994]; ABL1 (BioGRID) [PMID 19380743]; ABLIM1 (IntAct) [PMID 28877994]; ACAA1 (IntAct) [PMID 28877994]; ACAT1 (IntAct) [PMID 28877994]; ACLY (IntAct) [PMID 28877994]; ACTB (IntAct/BioGRID) [PMID 26496610]; ACTC1 (IntAct) [PMID 28877994]; ACTG1 (IntAct) [PMID 28877994]; ACTL8 (IntAct) [PMID 28877994]; ACTN1 (IntAct) [PMID 28877994]; ACTN4 (IntAct) [PMID 28877994]; ACTR1A (IntAct) [PMID 28877994]; ACTR2 (IntAct) [PMID 28877994]; ACTR3 (IntAct) [PMID 28877994]; ADA (IntAct) [PMID 28877994]; ADD1 (IntAct) [PMID 28877994]; ADD3 (IntAct) [PMID 28877994]; ADRM1 (IntAct) [PMID 28877994]; AGO2 (IntAct) [PMID 28877994]; AHCY (IntAct) [PMID 28877994]; AHNAK (IntAct) [PMID 28877994]; AHSA1 (IntAct) [PMID 28877994].
STON2 interacts with AIMP1 (IntAct) [PMID 28877994]; AIMP2 (IntAct) [PMID 28877994]; ALDOA (IntAct) [PMID 28877994]; ALPG (IntAct) [PMID 28877994]; ALPI (IntAct) [PMID 28877994]; ANLN (IntAct/BioGRID) [PMID 26496610]; ANXA2 (IntAct) [PMID 28877994]; ANXA7 (IntAct) [PMID 28877994]; AP1B1 (IntAct/BioGRID) [PMID 28877994, 33961781]; AP1G1 (IntAct) [PMID 28877994]; AP1M1 (IntAct) [PMID 28877994]; AP1M2 (IntAct) [PMID 28877994]; AP2A1 (IntAct) [PMID 28877994]; AP2A2 (IntAct) [PMID 28877994]; AP2B1 (IntAct/BioGRID) [PMID 28877994, 33961781, 34079125]; AP2M1 (IntAct/BioGRID) [PMID 11454741, 19380743, 26186194, 28514442, 28877994, 33961781]; AP2S1 (IntAct/BioGRID) [PMID 28514442, 33961781]; APOBEC3F (IntAct) [PMID 28877994]; APOE (IntAct) [PMID 28877994]; ARFGAP1 (IntAct) [PMID 28877994]; ARPC1A (IntAct) [PMID 28877994]; ARPC1B (IntAct) [PMID 28877994]; ARPC2 (IntAct) [PMID 28877994]; ASH2L (IntAct) [PMID 28877994]; ATG9A (BioGRID) [PMID 34369648].
STON2 interacts with ATP1A1 (IntAct) [PMID 28877994]; ATP1B3 (IntAct) [PMID 28877994]; ATP6AP1 (IntAct) [PMID 28877994]; ATP6V0A1 (IntAct) [PMID 28877994]; ATP6V0D1 (IntAct) [PMID 28877994]; ATP6V1A (IntAct) [PMID 28877994]; ATP6V1C1 (IntAct) [PMID 28877994]; ATXN2L (IntAct) [PMID 28877994]; AURKA (IntAct) [PMID 28877994]; BAG5 (IntAct) [PMID 28877994]; BASP1 (IntAct) [PMID 28877994]; BCAR1 (BioGRID) [PMID 33001583]; BIN1 (IntAct) [PMID 28877994]; BMI1 (IntAct/BioGRID) [PMID 34316702]; BMP2K (IntAct) [PMID 28877994]; BOD1L1 (IntAct) [PMID 28877994]; BST2 (IntAct) [PMID 28877994]; BUB3 (IntAct) [PMID 28877994]; BZW1 (IntAct) [PMID 28877994]; C10orf88 (IntAct) [PMID 28877994]; C11orf52 (BioGRID) [PMID 34079125]; C1QBP (IntAct) [PMID 28877994]; C1orf198 (IntAct) [PMID 28877994]; C1orf35 (IntAct) [PMID 28877994]; CADM1 (IntAct) [PMID 28877994].
STON2 interacts with CALCOCO1 (IntAct) [PMID 28877994]; CALCOCO2 (IntAct) [PMID 28877994]; CALD1 (IntAct) [PMID 28877994]; CALR (IntAct) [PMID 28877994]; CAPRIN1 (IntAct) [PMID 28877994]; CAPZA1 (IntAct) [PMID 28877994]; CAPZA2 (IntAct/BioGRID) [PMID 26496610, 28877994]; CASK (IntAct) [PMID 28877994]; CCAR2 (IntAct) [PMID 28877994]; CCDC32 (BioGRID) [PMID 33961781]; CCNY (IntAct) [PMID 28877994]; CCT3 (IntAct) [PMID 28877994]; CCT5 (IntAct) [PMID 28877994]; CCT6A (IntAct) [PMID 28877994]; CCT8 (IntAct) [PMID 28877994]; CD2AP (IntAct) [PMID 28877994]; CD55 (IntAct) [PMID 28877994]; CDC42 (BioGRID) [PMID 31871319]; CDCA3 (IntAct) [PMID 28877994]; CDH1 (IntAct) [PMID 28877994]; CEBPA (IntAct) [PMID 28877994]; CFL1 (IntAct) [PMID 28877994]; CGN (IntAct) [PMID 28877994]; CHMP4B (IntAct) [PMID 28877994]; CHORDC1 (IntAct) [PMID 28877994].
STON2 interacts with CIAO1 (IntAct) [PMID 28877994]; CIAPIN1 (IntAct) [PMID 28877994]; CKAP4 (IntAct) [PMID 28877994]; CKB (IntAct) [PMID 28877994]; CLDND1 (IntAct) [PMID 28877994]; CLINT1 (IntAct/BioGRID) [PMID 28514442, 28877994, 33961781]; CLNS1A (IntAct) [PMID 28877994]; CLTA (IntAct/BioGRID) [PMID 28877994, 34079125]; CLTB (IntAct/BioGRID) [PMID 26496610, 28877994]; CLTC (IntAct/BioGRID) [PMID 26496610, 28877994]; CLU (IntAct) [PMID 28877994]; CMAS (IntAct) [PMID 28877994]; CNN2 (IntAct) [PMID 28877994]; CNN3 (IntAct) [PMID 28877994]; CNP (IntAct) [PMID 28877994]; CNTN4 (IntAct) [PMID 28877994]; COBL (IntAct) [PMID 28877994]; COBLL1 (IntAct) [PMID 28877994]; COPG1 (IntAct) [PMID 28877994]; COPS3 (IntAct) [PMID 28877994]; COPS4 (IntAct/BioGRID) [PMID 21102408, 28877994]; CORO1B (IntAct) [PMID 28877994]; CORO1C (IntAct) [PMID 28877994]; CPNE1 (IntAct) [PMID 28877994]; CPSF3 (IntAct) [PMID 28877994].
STON2 interacts with CRACD (IntAct) [PMID 28877994]; CRKL (IntAct) [PMID 28877994]; CSNK1A1 (IntAct) [PMID 28877994]; CSNK1D (IntAct) [PMID 28877994]; CSNK1G3 (IntAct) [PMID 28877994]; CSNK2A1 (IntAct) [PMID 28877994]; CTNNA1 (IntAct) [PMID 28877994]; CTNNB1 (IntAct) [PMID 28877994]; CTNND1 (IntAct) [PMID 28877994]; CTTN (IntAct) [PMID 28877994]; CXADR (IntAct) [PMID 28877994]; CXXC1 (IntAct) [PMID 28877994]; DAB2 (IntAct) [PMID 28877994]; DBN1 (IntAct/BioGRID) [PMID 26496610, 28877994]; DCAF7 (IntAct) [PMID 28877994]; DCP1A (IntAct) [PMID 28877994]; DCP1B (IntAct) [PMID 28877994]; DCUN1D3 (IntAct) [PMID 28877994]; DDX1 (IntAct) [PMID 28877994]; DDX17 (IntAct) [PMID 28877994]; DDX20 (IntAct) [PMID 28877994]; DDX21 (IntAct) [PMID 28877994]; DDX3X (IntAct) [PMID 28877994]; DDX41 (IntAct) [PMID 28877994]; DDX42 (IntAct) [PMID 28877994].
STON2 interacts with DDX5 (IntAct) [PMID 28877994]; DDX6 (IntAct) [PMID 28877994]; DENND1A (IntAct) [PMID 28877994]; DHCR7 (IntAct) [PMID 28877994]; DHPS (IntAct) [PMID 28877994]; DHX15 (IntAct) [PMID 28877994]; DICER1 (IntAct) [PMID 28877994]; DLG1 (IntAct) [PMID 28877994]; DLST (IntAct) [PMID 28877994]; DNAJA1 (IntAct) [PMID 28877994]; DNAJA2 (IntAct) [PMID 28877994]; DNAJA3 (IntAct) [PMID 28877994]; DNAJB1 (IntAct) [PMID 28877994]; DNAJB11 (IntAct) [PMID 28877994]; DNAJB12 (IntAct) [PMID 28877994]; DNAJB2 (IntAct) [PMID 28877994]; DNMBP (IntAct) [PMID 28877994]; DPP4 (IntAct) [PMID 28877994]; DRG1 (IntAct) [PMID 28877994]; DSG2 (IntAct) [PMID 28877994]; DSP (IntAct) [PMID 28877994]; DVL2 (BioGRID) [PMID 36398662]; EDC3 (IntAct) [PMID 28877994]; EDC4 (IntAct) [PMID 28877994]; EEF1A1 (IntAct) [PMID 28877994].
STON2 interacts with EEF1D (IntAct) [PMID 28877994]; EEF1G (IntAct) [PMID 28877994]; EEF2 (IntAct) [PMID 28877994]; EHD1 (IntAct) [PMID 18200045, 28877994]; EIF2S1 (IntAct) [PMID 28877994]; EIF3A (IntAct) [PMID 28877994]; EIF3B (IntAct) [PMID 28877994]; EIF3D (IntAct) [PMID 28877994]; EIF3G (IntAct) [PMID 28877994]; EIF3H (IntAct) [PMID 28877994]; EIF3I (IntAct) [PMID 28877994]; EIF3J (IntAct) [PMID 28877994]; EIF3M (IntAct) [PMID 28877994]; EIF4A1 (IntAct) [PMID 28877994]; EIF4A3 (IntAct) [PMID 28877994]; EIF4B (IntAct) [PMID 28877994]; EIF4ENIF1 (IntAct) [PMID 28877994]; ELAVL1 (IntAct) [PMID 28877994]; EMD (IntAct) [PMID 28877994]; EML4 (IntAct) [PMID 28877994]; EMP2 (IntAct) [PMID 28877994]; EP300 (BioGRID) [PMID 33742100]; EPB41L1 (IntAct) [PMID 28877994]; EPB41L2 (IntAct) [PMID 28877994]; EPB41L5 (IntAct) [PMID 28877994].
STON2 interacts with EPCAM (IntAct) [PMID 28877994]; EPN1 (IntAct) [PMID 28877994]; EPN3 (IntAct) [PMID 28877994]; EPRS1 (IntAct) [PMID 28877994]; EPS15 (IntAct/BioGRID) [PMID 11381094, 18200045, 19380743, 28877994, 35044719, 37219487]; EPS15L1 (IntAct/BioGRID) [PMID 11381094, 18200045, 28877994, 33961781]; EPS8L2 (IntAct) [PMID 28877994]; EPSTI1 (IntAct) [PMID 28877994]; ERAL1 (IntAct) [PMID 28877994]; ERLIN1 (IntAct) [PMID 28877994]; ERLIN2 (IntAct) [PMID 28877994]; ERP44 (IntAct) [PMID 28877994]; ESR2 (BioGRID) [PMID 29509190]; EXOSC7 (IntAct) [PMID 28877994]; EXOSC8 (IntAct) [PMID 28877994]; EZR (IntAct) [PMID 28877994]; FAM131B (BioGRID) [PMID 28514442, 33961781]; FAM221A (IntAct) [PMID 28877994]; FARP1 (IntAct) [PMID 28877994]; FASN (IntAct) [PMID 28877994]; FBXO22 (IntAct) [PMID 28877994]; FCHO2 (IntAct) [PMID 28877994]; FDFT1 (IntAct) [PMID 28877994]; FH (IntAct) [PMID 28877994]; FLII (IntAct) [PMID 28877994].
STON2 interacts with FLNA (IntAct/BioGRID) [PMID 26496610, 28877994]; FLOT1 (IntAct) [PMID 28877994]; FLOT2 (IntAct) [PMID 28877994]; FMNL2 (IntAct) [PMID 28877994]; FMR1 (IntAct) [PMID 28877994]; FN1 (IntAct/BioGRID) [PMID 19738201]; FN3K (IntAct) [PMID 28877994]; FOLR1 (IntAct) [PMID 28877994]; FUS (IntAct) [PMID 28877994]; FXR1 (IntAct) [PMID 28877994]; G3BP1 (IntAct) [PMID 28877994]; G3BP2 (IntAct) [PMID 28877994]; GAK (IntAct/BioGRID) [PMID 26496610, 28877994]; GANAB (IntAct) [PMID 28877994]; GAPDH (IntAct) [PMID 28877994]; GDI2 (IntAct) [PMID 28877994]; GEMIN2 (IntAct) [PMID 28877994]; GEMIN4 (IntAct) [PMID 28877994]; GEMIN5 (IntAct) [PMID 28877994]; GEMIN8 (IntAct) [PMID 28877994]; GGH (IntAct) [PMID 28877994]; GIPC1 (IntAct) [PMID 28877994]; GJA1 (IntAct) [PMID 28877994]; GLDC (IntAct) [PMID 28877994]; GLG1 (IntAct) [PMID 28877994].
STON2 interacts with GLRX3 (IntAct) [PMID 28877994]; GNA11 (IntAct) [PMID 28877994]; GNA13 (IntAct) [PMID 28877994]; GNAI2 (IntAct) [PMID 28877994]; GNAI3 (IntAct) [PMID 28877994]; GNAQ (IntAct) [PMID 28877994]; GNAS (IntAct) [PMID 28877994]; GNB1 (IntAct) [PMID 28877994]; GNB2 (IntAct) [PMID 28877994]; GNPDA1 (IntAct) [PMID 28877994]; GPC1 (IntAct) [PMID 28877994]; GPC3 (IntAct) [PMID 28877994]; GPRC5A (IntAct) [PMID 28877994]; GPRC5C (IntAct) [PMID 28877994]; GSN (IntAct) [PMID 28877994]; GTF2I (IntAct) [PMID 28877994]; GTSE1 (IntAct/BioGRID) [PMID 26496610]; GULP1 (IntAct) [PMID 28877994]; H1-2 (IntAct) [PMID 28877994]; H1-5 (IntAct) [PMID 28877994]; HADHA (IntAct) [PMID 28877994]; HADHB (IntAct/BioGRID) [PMID 28877994, 31536960]; HCFC1 (IntAct) [PMID 28877994]; HDAC6 (BioGRID) [PMID 35676659]; HDLBP (IntAct/BioGRID) [PMID 28877994, 36244648].
STON2 interacts with HELZ (IntAct) [PMID 28877994]; HIP1 (IntAct) [PMID 28877994]; HLA-A (IntAct) [PMID 28877994]; HNRNPA0 (IntAct) [PMID 28877994]; HNRNPA1 (IntAct) [PMID 28877994]; HNRNPA2B1 (IntAct) [PMID 28877994]; HNRNPA3 (IntAct) [PMID 28877994]; HNRNPAB (IntAct) [PMID 28877994]; HNRNPC (IntAct) [PMID 28877994]; HNRNPD (IntAct) [PMID 28877994]; HNRNPDL (IntAct) [PMID 28877994]; HNRNPF (IntAct) [PMID 28877994]; HNRNPH3 (IntAct) [PMID 28877994]; HNRNPK (IntAct) [PMID 28877994]; HNRNPL (IntAct) [PMID 28877994]; HNRNPM (IntAct) [PMID 28877994]; HSD17B4 (IntAct) [PMID 28877994]; HSDL2 (IntAct) [PMID 28877994]; HSP90AA1 (IntAct) [PMID 28877994]; HSP90AB1 (IntAct) [PMID 28877994]; HSP90B1 (IntAct) [PMID 28877994]; HSPA1A (IntAct) [PMID 28877994]; HSPA1B (IntAct) [PMID 28877994]; HSPA5 (IntAct/BioGRID) [PMID 28877994, 36042349]; HSPA8 (IntAct) [PMID 28877994].
STON2 interacts with HSPA9 (IntAct) [PMID 28877994]; HSPBP1 (IntAct) [PMID 28877994]; HSPD1 (IntAct) [PMID 28877994]; HSPH1 (IntAct) [PMID 28877994]; HYCC1 (IntAct) [PMID 28877994]; IARS1 (IntAct) [PMID 28877994]; IDH1 (IntAct) [PMID 28877994]; IGF2BP1 (IntAct) [PMID 28877994]; IGF2BP2 (IntAct) [PMID 28877994]; IGF2BP3 (IntAct) [PMID 28877994]; ILF2 (IntAct) [PMID 28877994]; INPP5A (IntAct) [PMID 28877994]; IQGAP1 (IntAct) [PMID 28877994]; ITGA4 (BioGRID) [PMID 22623428]; ITM2B (IntAct) [PMID 28877994]; ITSN1 (BioGRID) [PMID 11381094]; JUN (IntAct) [PMID 25609649]; JUP (IntAct) [PMID 28877994]; KCTD3 (IntAct) [PMID 28877994]; KHDRBS1 (IntAct) [PMID 28877994]; KHSRP (IntAct) [PMID 28877994]; KIF14 (BioGRID) [PMID 31586073]; KIF5B (IntAct) [PMID 28877994]; KIN (IntAct) [PMID 28877994]; KIR2DL2 (IntAct) [PMID 11454741].
STON2 interacts with KPNA1 (IntAct) [PMID 28877994]; KPNA3 (IntAct) [PMID 28877994]; KPNB1 (IntAct) [PMID 28877994]; KRAS (BioGRID) [PMID 30639242, 34079125]; LACTB (IntAct) [PMID 28877994]; LAD1 (IntAct) [PMID 28877994]; LAMTOR1 (BioGRID) [PMID 34079125]; LARP1 (IntAct) [PMID 28877994]; LASP1 (IntAct) [PMID 28877994]; LDHA (IntAct) [PMID 28877994]; LDHB (IntAct) [PMID 28877994]; LGALS8 (IntAct) [PMID 28877994]; LIMA1 (IntAct/BioGRID) [PMID 26496610, 28877994]; LIMCH1 (IntAct) [PMID 28877994]; LMNA (IntAct) [PMID 28877994]; LMNB1 (IntAct) [PMID 28877994]; LMO7 (IntAct) [PMID 28877994]; LRPAP1 (IntAct) [PMID 28877994]; LRPPRC (IntAct) [PMID 28877994]; LRRC59 (IntAct) [PMID 28877994]; LSM11 (IntAct) [PMID 28877994]; LSM14A (IntAct) [PMID 28877994]; LSR (IntAct/BioGRID) [PMID 28514442, 33961781]; LUZP1 (IntAct) [PMID 28877994]; MALSU1 (IntAct) [PMID 28877994].
STON2 interacts with MAP4 (IntAct) [PMID 28877994]; MAP7D2 (IntAct) [PMID 28877994]; MAPK1 (IntAct) [PMID 28877994]; MAPK14 (IntAct) [PMID 28877994]; MARCKS (IntAct) [PMID 28877994]; MARCKSL1 (IntAct) [PMID 28877994]; MATR3 (IntAct) [PMID 28877994]; MCM3 (IntAct) [PMID 28877994]; MCM5 (IntAct) [PMID 28877994]; MDH1 (IntAct) [PMID 28877994]; MDH2 (IntAct) [PMID 28877994]; MED4 (IntAct) [PMID 28877994]; MFGE8 (IntAct) [PMID 28877994]; MICALL1 (IntAct) [PMID 28877994]; MISP (IntAct) [PMID 28877994]; MOB3C (BioGRID) [PMID 37536630]; MOCOS (IntAct) [PMID 28877994]; MOV10 (IntAct) [PMID 28877994]; MPRIP (IntAct) [PMID 28877994]; MSI2 (IntAct) [PMID 28877994]; MTUS1 (IntAct) [PMID 28877994]; MTUS2 (IntAct) [PMID 28877994]; MVP (IntAct) [PMID 28877994]; MYC (BioGRID) [PMID 35013218]; MYH9 (IntAct/BioGRID) [PMID 26496610, 28877994].
STON2 interacts with MYL12B (IntAct) [PMID 28877994]; MYL6 (IntAct) [PMID 28877994]; MYO18A (IntAct/BioGRID) [PMID 26496610, 28877994]; MYO19 (IntAct/BioGRID) [PMID 26496610]; MYO1B (IntAct) [PMID 28877994]; MYO1D (IntAct) [PMID 28877994]; MYO6 (IntAct) [PMID 28877994]; MYOF (IntAct) [PMID 28877994]; NACA (IntAct) [PMID 28877994]; NAGK (IntAct) [PMID 28877994]; NAP1L1 (IntAct) [PMID 28877994]; NAPA (IntAct) [PMID 28877994]; NAPG (IntAct) [PMID 28877994]; NCBP1 (IntAct) [PMID 28877994]; NCL (IntAct) [PMID 28877994]; NDE1 (IntAct) [PMID 28877994]; NDUFS2 (IntAct) [PMID 28877994]; NECAP1 (IntAct) [PMID 28877994]; NEDD8 (IntAct) [PMID 21102408]; NHERF2 (IntAct) [PMID 28877994]; NMRAL1 (BioGRID) [PMID 31796584]; NPM1 (IntAct) [PMID 28877994]; NSF (IntAct) [PMID 28877994]; NUDC (IntAct) [PMID 28877994]; NUFIP2 (IntAct) [PMID 28877994].
STON2 interacts with NUMB (IntAct) [PMID 28877994]; NWD1 (IntAct) [PMID 28877994]; OAS1 (IntAct) [PMID 28877994]; OAT (IntAct) [PMID 28877994]; OCLN (IntAct) [PMID 28877994]; OCRL (IntAct) [PMID 28877994]; OGT (IntAct) [PMID 28877994]; OLA1 (IntAct) [PMID 28877994]; OSBPL8 (IntAct) [PMID 28877994]; P4HB (IntAct) [PMID 28877994]; PA2G4 (IntAct) [PMID 28877994]; PABPC1 (IntAct) [PMID 28877994]; PACSIN2 (IntAct) [PMID 28877994]; PAICS (IntAct) [PMID 28877994]; PALM (IntAct) [PMID 28877994]; PALM2AKAP2 (IntAct) [PMID 28877994]; PALM3 (IntAct) [PMID 28877994]; PALS1 (IntAct) [PMID 28877994]; PATL1 (IntAct) [PMID 28877994]; PAWR (IntAct) [PMID 28877994]; PBXIP1 (IntAct) [PMID 28877994]; PCBP1 (IntAct) [PMID 28877994]; PCBP2 (IntAct) [PMID 28877994]; PCNA (IntAct) [PMID 28877994]; PCYT1A (IntAct) [PMID 28877994].
STON2 interacts with PDHA1 (IntAct) [PMID 28877994]; PDLIM1 (IntAct) [PMID 28877994]; PDLIM2 (IntAct) [PMID 28877994]; PGD (IntAct) [PMID 28877994]; PGK1 (IntAct) [PMID 28877994]; PHB2 (IntAct) [PMID 28877994]; PHGDH (IntAct) [PMID 28877994]; PICALM (IntAct/BioGRID) [PMID 26496610, 28877994]; PIK3C2A (IntAct) [PMID 28877994]; PLBD1 (IntAct) [PMID 28877994]; PLEKHA7 (IntAct) [PMID 28877994]; PLEKHG3 (IntAct) [PMID 28877994]; PLIN3 (IntAct) [PMID 28877994]; PLS1 (IntAct) [PMID 28877994]; PLS3 (IntAct) [PMID 28877994]; PNN (IntAct) [PMID 28877994]; POLDIP2 (IntAct) [PMID 28877994]; PON2 (IntAct) [PMID 28877994]; POTEE (IntAct) [PMID 28877994]; PPA1 (IntAct) [PMID 28877994]; PPL (IntAct) [PMID 28877994]; PPME1 (IntAct) [PMID 28877994]; PPP1CA (IntAct) [PMID 28877994]; PPP1CB (IntAct/BioGRID) [PMID 26496610, 28877994]; PPP1R12A (IntAct) [PMID 28877994].
STON2 interacts with PPP1R9B (IntAct) [PMID 28877994]; PPP2CB (IntAct) [PMID 28877994]; PPP2R1A (IntAct) [PMID 28877994]; PRC1 (BioGRID) [PMID 31586073]; PRKACA (IntAct) [PMID 28877994]; PRKAG1 (IntAct) [PMID 28877994]; PRMT1 (IntAct) [PMID 28877994]; PRMT5 (IntAct) [PMID 28877994]; PROCR (IntAct) [PMID 28877994]; PRPSAP2 (IntAct) [PMID 28877994]; PRSS8 (IntAct) [PMID 28877994]; PSMC5 (IntAct) [PMID 28877994]; PSMC6 (IntAct) [PMID 28877994]; PSMD11 (IntAct) [PMID 28877994]; PSMD13 (IntAct) [PMID 28877994]; PSMD6 (IntAct) [PMID 28877994]; PSMD7 (IntAct) [PMID 28877994]; PTBP1 (IntAct) [PMID 28877994]; PURA (IntAct) [PMID 28877994]; QARS1 (IntAct) [PMID 28877994]; QPRT (IntAct) [PMID 28877994]; RAC1 (BioGRID) [PMID 31871319]; RAC2 (BioGRID) [PMID 31871319]; RAC3 (BioGRID) [PMID 31871319]; RACGAP1 (IntAct/BioGRID) [PMID 26496610].
STON2 interacts with RAE1 (IntAct) [PMID 28877994]; RAF1 (BioGRID) [PMID 36244648]; RAI14 (IntAct) [PMID 28877994]; RALBP1 (IntAct) [PMID 28877994]; RALY (IntAct) [PMID 28877994]; RARS1 (IntAct) [PMID 28877994]; RBBP5 (IntAct) [PMID 28877994]; RBM4 (IntAct) [PMID 28877994]; RCN1 (IntAct) [PMID 28877994]; RDX (IntAct) [PMID 28877994]; RECQL4 (BioGRID) [PMID 29229926]; REPS1 (IntAct) [PMID 18200045, 28877994]; RFC4 (IntAct) [PMID 28877994]; RHOA (BioGRID) [PMID 31871319]; RHOB (BioGRID) [PMID 31871319, 34079125]; RHOC (BioGRID) [PMID 31871319]; RHOD (BioGRID) [PMID 31871319]; RHOF (BioGRID) [PMID 31871319]; RHOG (BioGRID) [PMID 31871319]; RHOJ (BioGRID) [PMID 31871319]; RHOU (BioGRID) [PMID 31871319]; RNH1 (IntAct) [PMID 28877994]; RNPS1 (BioGRID) [PMID 33961781]; RP2 (IntAct) [PMID 28877994]; RPL4 (IntAct) [PMID 28877994].
STON2 interacts with RPL5 (IntAct) [PMID 28877994]; RPL6 (IntAct) [PMID 28877994]; RPLP0 (IntAct) [PMID 28877994]; RPN1 (IntAct) [PMID 28877994]; RPN2 (BioGRID) [PMID 36168628]; RPRD1B (IntAct) [PMID 28877994]; RPSA (IntAct) [PMID 28877994]; RRBP1 (IntAct) [PMID 28877994]; RSPRY1 (IntAct) [PMID 28877994]; RTF2 (IntAct) [PMID 28877994]; SAFB (IntAct) [PMID 28877994]; SDC4 (IntAct) [PMID 28877994]; SEC13 (IntAct) [PMID 28877994]; SEC23A (IntAct) [PMID 28877994]; SEC23B (IntAct) [PMID 28877994]; SEC24C (IntAct) [PMID 28877994]; SEH1L (IntAct) [PMID 28877994]; SEMA7A (IntAct) [PMID 28877994]; SEPHS1 (IntAct) [PMID 28877994]; SEPTIN2 (IntAct) [PMID 28877994]; SEPTIN7 (IntAct) [PMID 28877994]; SERPINB1 (IntAct) [PMID 28877994]; SERPINH1 (IntAct) [PMID 28877994]; SET (IntAct) [PMID 28877994]; SETD1A (IntAct) [PMID 28877994].
STON2 interacts with SF1 (IntAct) [PMID 28877994]; SFPQ (IntAct) [PMID 28877994]; SGF29 (IntAct) [PMID 28877994]; SGTA (IntAct) [PMID 28877994]; SH3GL1 (IntAct) [PMID 28877994]; SH3KBP1 (IntAct) [PMID 28877994]; SHKBP1 (IntAct) [PMID 28877994]; SIPA1L3 (IntAct) [PMID 28877994]; SLBP (IntAct) [PMID 28877994]; SLC25A41 (IntAct/BioGRID) [PMID 26186194, 28514442, 33961781]; SLC2A1 (IntAct) [PMID 28877994]; SLC2A3 (IntAct) [PMID 28877994]; SLC3A2 (IntAct) [PMID 28877994]; SMN1 (IntAct) [PMID 28877994]; SMN2 (IntAct) [PMID 28877994]; SMPDL3B (IntAct) [PMID 28877994]; SMTN (IntAct) [PMID 28877994]; SNRNP70 (IntAct) [PMID 28877994]; SNW1 (IntAct) [PMID 28877994]; SNX9 (IntAct) [PMID 28877994]; SORBS1 (IntAct) [PMID 28877994]; SORBS2 (IntAct) [PMID 28877994]; SORBS3 (IntAct) [PMID 28877994]; SORD (IntAct) [PMID 28877994]; SPECC1 (IntAct) [PMID 28877994].
STON2 interacts with SPECC1L (IntAct) [PMID 28877994]; SPINT1 (IntAct) [PMID 28877994]; SPTAN1 (IntAct) [PMID 28877994]; SPTBN1 (IntAct) [PMID 28877994]; SQSTM1 (IntAct) [PMID 28877994]; SRC (IntAct) [PMID 28877994]; SRRM2 (IntAct) [PMID 28877994]; SRRT (IntAct) [PMID 28877994]; SSB (IntAct) [PMID 28877994]; SSR1 (IntAct) [PMID 28877994]; STARD10 (IntAct) [PMID 28877994]; STOML2 (IntAct) [PMID 28877994]; STRAP (IntAct) [PMID 28877994]; STUB1 (IntAct) [PMID 28877994]; STX3 (IntAct) [PMID 28877994]; STX7 (BioGRID) [PMID 34079125]; SUGP1 (IntAct) [PMID 28877994]; SUGT1 (IntAct) [PMID 28877994]; SYNCRIP (IntAct) [PMID 28877994]; SYNJ1 (IntAct) [PMID 28877994]; SYNPO (IntAct/BioGRID) [PMID 26496610, 28877994]; SYT1 (IntAct/BioGRID) [PMID 11381094, 11454741, 14726597, 18200045]; SYT2 (BioGRID) [PMID 11381094]; TALDO1 (IntAct) [PMID 28877994]; TARDBP (IntAct) [PMID 28877994].
STON2 interacts with TBC1D2 (IntAct) [PMID 28877994]; TBC1D4 (IntAct) [PMID 28877994]; TBL1XR1 (IntAct) [PMID 28877994]; TBL2 (IntAct) [PMID 28877994]; TCEA1 (IntAct) [PMID 28877994]; TCOF1 (IntAct) [PMID 28877994]; TFG (IntAct) [PMID 28877994]; TFRC (IntAct) [PMID 28877994]; TGOLN2 (IntAct/BioGRID) [PMID 29568061]; THG1L (IntAct) [PMID 28877994]; THOC6 (IntAct) [PMID 28877994]; TIMM50 (IntAct) [PMID 28877994]; TJP1 (IntAct) [PMID 28877994]; TJP2 (IntAct) [PMID 28877994]; TJP3 (IntAct) [PMID 28877994]; TMEM43 (IntAct) [PMID 28877994]; TMOD1 (IntAct) [PMID 28877994]; TMOD3 (IntAct) [PMID 28877994]; TMPO (IntAct) [PMID 28877994]; TNKS1BP1 (IntAct) [PMID 28877994]; TNRC6A (IntAct) [PMID 28877994]; TNRC6B (IntAct) [PMID 28877994]; TOM1 (IntAct) [PMID 28877994]; TOMM22 (BioGRID) [PMID 31536960]; TOMM40 (IntAct/BioGRID) [PMID 28877994, 31536960].
STON2 interacts with TOR1A (BioGRID) [PMID 21102408]; TPM1 (IntAct) [PMID 28877994]; TRIM28 (IntAct) [PMID 28877994]; TRIM67 (BioGRID) [PMID 36215168]; TRIOBP (IntAct) [PMID 28877994]; TUBA1B (IntAct) [PMID 28877994]; TUFM (IntAct) [PMID 28877994]; TWF1 (IntAct) [PMID 28877994]; TWF2 (IntAct) [PMID 28877994]; UACA (IntAct) [PMID 28877994]; UBB (IntAct) [PMID 28877994]; UBE2O (BioGRID) [PMID 36273042]; UBXN1 (IntAct) [PMID 28877994]; UNC45A (IntAct) [PMID 28877994]; USP5 (IntAct) [PMID 28877994]; USP7 (IntAct) [PMID 28877994]; VCAM1 (IntAct/BioGRID) [PMID 19738201, 22623428]; VCL (IntAct) [PMID 28877994]; VCP (IntAct) [PMID 28877994]; VDAC2 (BioGRID) [PMID 31536960]; VDAC3 (BioGRID) [PMID 31536960]; VIL1 (IntAct) [PMID 28877994]; VIRMA (BioGRID) [PMID 29507755]; VPS26A (IntAct) [PMID 28877994]; VPS37B (IntAct) [PMID 28877994].
STON2 interacts with VTA1 (IntAct) [PMID 28877994]; WDR1 (IntAct) [PMID 28877994]; WDR18 (IntAct) [PMID 28877994]; WDR5 (IntAct) [PMID 28877994]; WDR77 (IntAct) [PMID 28877994]; WDR82 (IntAct) [PMID 28877994]; WNK3 (IntAct/BioGRID) [PMID 32707033]; XRCC1 (IntAct) [PMID 28877994]; XRCC5 (IntAct) [PMID 28877994]; XRCC6 (IntAct) [PMID 28877994]; XRN1 (IntAct) [PMID 28877994]; XRN2 (IntAct) [PMID 28877994]; YAP1 (IntAct) [PMID 28877994]; YBX1 (IntAct) [PMID 28877994]; YES1 (IntAct) [PMID 28877994]; YWHAE (IntAct) [PMID 28877994]; ZBED1 (IntAct) [PMID 28877994]; ZCCHC10 (BioGRID) [PMID 33961781]; ZCCHC3 (IntAct) [PMID 28877994]; ZNF585A (BioGRID) [PMID 26496610]; ZNF703 (IntAct) [PMID 28877994].
STON2 is in a complex with EPS15 (CORUM) [PMID 18200045].